# Nucleocytoplasmic transport

Organism: Homo sapiens
Source: miEAA, KEGG mature

microRNAs (1541):
hsa-miR-4501, hsa-miR-6834-3p, hsa-miR-3156-3p, hsa-miR-6767-3p, hsa-miR-4745-5p, hsa-miR-7157-5p, hsa-miR-4649-3p, hsa-miR-4776-3p, hsa-miR-29a-5p, hsa-miR-4279, hsa-miR-129-2-3p, hsa-miR-30e-5p, hsa-miR-384, hsa-miR-640, hsa-miR-6892-5p, hsa-miR-5691, hsa-miR-6889-5p, hsa-miR-150-5p, hsa-miR-30d-3p, hsa-miR-1245a, hsa-miR-4786-5p, hsa-miR-34b-3p, hsa-miR-3679-5p, hsa-miR-664b-3p, hsa-miR-369-3p,
hsa-miR-6868-5p, hsa-miR-4756-5p, hsa-miR-548k, hsa-miR-638, hsa-miR-6507-5p, hsa-miR-4273, hsa-miR-1914-5p, hsa-miR-423-3p, hsa-miR-6514-3p, hsa-miR-205-5p, hsa-miR-4789-5p, hsa-miR-3913-5p, hsa-miR-129-5p, hsa-miR-30c-2-3p, hsa-miR-6784-3p, hsa-miR-769-3p, hsa-miR-181a-5p, hsa-miR-127-5p, hsa-miR-6728-3p, hsa-miR-326, hsa-miR-4804-3p, hsa-miR-6863, hsa-miR-8073, hsa-miR-320c, hsa-miR-320e,
hsa-miR-4433a-5p, hsa-miR-552-3p, hsa-miR-548y, hsa-miR-3129-5p, hsa-miR-193b-5p, hsa-miR-6858-5p, hsa-miR-3120-5p, hsa-miR-378g, hsa-miR-3976, hsa-miR-584-3p, hsa-miR-6888-5p, hsa-miR-4662b, hsa-miR-4668-5p, hsa-miR-331-3p, hsa-miR-655-5p, hsa-miR-655-3p, hsa-miR-4663, hsa-miR-335-3p, hsa-miR-2110, hsa-miR-365b-3p, hsa-miR-5003-5p, hsa-miR-142-3p, hsa-miR-6820-5p, hsa-miR-6124, hsa-miR-6845-5p,
hsa-miR-18a-5p, hsa-miR-378a-5p, hsa-miR-4696, hsa-miR-873-3p, hsa-miR-548h-5p, hsa-miR-4418, hsa-miR-548e-5p, hsa-miR-1255b-2-3p, hsa-miR-8076, hsa-miR-3689a-3p, hsa-miR-191-5p, hsa-miR-141-5p, hsa-miR-6815-3p, hsa-miR-5197-3p, hsa-miR-1277-5p, hsa-miR-378j, hsa-miR-511-3p, hsa-let-7d-5p, hsa-miR-6778-3p, hsa-miR-185-3p, hsa-miR-3689d, hsa-miR-216a-5p, hsa-miR-362-3p, hsa-miR-3165, hsa-miR-4755-5p,
hsa-miR-5007-3p, hsa-miR-302a-3p, hsa-miR-6890-3p, hsa-miR-6839-3p, hsa-miR-4477a, hsa-miR-1303, hsa-miR-8066, hsa-miR-570-5p, hsa-miR-548a-3p, hsa-miR-4312, hsa-miR-605-5p, hsa-miR-3164, hsa-miR-5699-3p, hsa-miR-548f-3p, hsa-miR-410-3p, hsa-miR-302c-5p, hsa-miR-32-5p, hsa-miR-6720-5p, hsa-miR-371a-5p, hsa-miR-4268, hsa-miR-197-5p, hsa-miR-548ay-5p, hsa-miR-483-3p, hsa-miR-4695-3p, hsa-miR-6762-3p,
hsa-miR-27a-3p, hsa-miR-3679-3p, hsa-miR-5189-3p, hsa-miR-548az-5p, hsa-miR-513c-5p, hsa-miR-4689, hsa-miR-6074, hsa-miR-4768-5p, hsa-miR-6787-3p, hsa-miR-6836-3p, hsa-miR-298, hsa-miR-548o-5p, hsa-miR-144-3p, hsa-miR-4260, hsa-miR-500a-5p, hsa-miR-130a-5p, hsa-miR-4482-3p, hsa-miR-184, hsa-miR-1229-3p, hsa-miR-3133, hsa-miR-6512-3p, hsa-miR-302e, hsa-miR-7-1-3p, hsa-miR-5697, hsa-miR-6125,
hsa-miR-4524b-5p, hsa-miR-624-5p, hsa-miR-92b-3p, hsa-miR-7850-5p, hsa-miR-5007-5p, hsa-miR-4699-5p, hsa-miR-6895-3p, hsa-miR-6830-5p, hsa-miR-4742-3p, hsa-miR-6753-3p, hsa-miR-1266-5p, hsa-miR-583, hsa-miR-3074-5p, hsa-miR-6715b-3p, hsa-miR-6857-3p, hsa-miR-6831-3p, hsa-miR-154-3p, hsa-miR-143-5p, hsa-miR-367-3p, hsa-miR-3692-3p, hsa-miR-6827-3p, hsa-miR-613, hsa-miR-764, hsa-miR-301b-3p, hsa-miR-548bb-3p,
hsa-miR-6501-3p, hsa-miR-6777-5p, hsa-miR-3617-5p, hsa-miR-4487, hsa-miR-409-5p, hsa-miR-765, hsa-miR-320b, hsa-miR-6883-5p, hsa-miR-4667-3p, hsa-miR-4755-3p, hsa-miR-370-5p, hsa-miR-3978, hsa-miR-1270, hsa-miR-1297, hsa-miR-4300, hsa-miR-6878-3p, hsa-miR-6796-3p, hsa-miR-6829-5p, hsa-let-7g-3p, hsa-miR-6511a-3p, hsa-miR-671-5p, hsa-miR-625-5p, hsa-miR-7160-5p, hsa-miR-96-5p, hsa-miR-5702,
hsa-miR-3609, hsa-miR-122b-3p, hsa-miR-3929, hsa-miR-3922-5p, hsa-miR-6847-3p, hsa-let-7g-5p, hsa-miR-100-3p, hsa-miR-4669, hsa-miR-4675, hsa-miR-6778-5p, hsa-miR-6504-3p, hsa-miR-4774-3p, hsa-miR-6857-5p, hsa-miR-548z, hsa-miR-3942-3p, hsa-miR-485-5p, hsa-miR-199a-5p, hsa-miR-93-5p, hsa-miR-135b-5p, hsa-miR-187-5p, hsa-miR-873-5p, hsa-miR-877-3p, hsa-miR-4507, hsa-miR-3924, hsa-miR-3941,
hsa-miR-6737-5p, hsa-miR-194-3p, hsa-miR-320a-3p, hsa-miR-23b-3p, hsa-miR-661, hsa-miR-3606-5p, hsa-miR-7111-3p, hsa-miR-522-3p, hsa-miR-4660, hsa-miR-5699-5p, hsa-miR-1294, hsa-miR-5692a, hsa-miR-581, hsa-miR-890, hsa-miR-1914-3p, hsa-miR-15a-5p, hsa-miR-4709-5p, hsa-miR-891b, hsa-miR-3187-5p, hsa-miR-3928-3p, hsa-miR-635, hsa-miR-642a-5p, hsa-miR-1271-5p, hsa-miR-4441, hsa-miR-5572,
hsa-miR-1248, hsa-miR-4251, hsa-miR-520b-3p, hsa-miR-5089-5p, hsa-miR-7846-3p, hsa-miR-4316, hsa-miR-4635, hsa-miR-3200-5p, hsa-miR-6880-5p, hsa-miR-1250-3p, hsa-miR-760, hsa-miR-615-5p, hsa-miR-3934-3p, hsa-miR-186-5p, hsa-miR-192-3p, hsa-miR-4488, hsa-miR-520d-5p, hsa-miR-1260a, hsa-miR-6510-3p, hsa-miR-548ar-3p, hsa-miR-1200, hsa-miR-6791-5p, hsa-miR-128-1-5p, hsa-miR-4736, hsa-miR-1265,
hsa-miR-5000-5p, hsa-miR-4430, hsa-miR-4782-5p, hsa-miR-4252, hsa-miR-212-5p, hsa-miR-3682-3p, hsa-miR-5692c, hsa-miR-624-3p, hsa-miR-99a-5p, hsa-miR-34a-5p, hsa-miR-6799-5p, hsa-miR-3928-5p, hsa-miR-3977, hsa-miR-4722-3p, hsa-miR-5186, hsa-miR-134-5p, hsa-miR-324-3p, hsa-miR-5571-5p, hsa-miR-548h-3p, hsa-miR-3183, hsa-miR-6887-5p, hsa-miR-6793-3p, hsa-miR-17-3p, hsa-miR-4723-3p, hsa-miR-193b-3p,
hsa-miR-4786-3p, hsa-miR-3154, hsa-miR-1255a, hsa-miR-3622b-5p, hsa-miR-141-3p, hsa-miR-924, hsa-miR-4684-5p, hsa-miR-4518, hsa-miR-6827-5p, hsa-miR-8083, hsa-miR-2467-3p, hsa-miR-6877-5p, hsa-miR-23c, hsa-miR-5696, hsa-miR-5688, hsa-miR-125b-5p, hsa-miR-337-3p, hsa-miR-541-5p, hsa-miR-208a-5p, hsa-miR-215-5p, hsa-miR-219a-2-3p, hsa-miR-4492, hsa-miR-449a, hsa-miR-107, hsa-miR-6133,
hsa-miR-6804-5p, hsa-miR-181c-5p, hsa-miR-380-3p, hsa-miR-6884-5p, hsa-miR-920, hsa-miR-1229-5p, hsa-miR-4314, hsa-miR-412-3p, hsa-miR-3919, hsa-miR-1279, hsa-miR-378a-3p, hsa-miR-4468, hsa-miR-5588-5p, hsa-miR-323a-3p, hsa-miR-6797-5p, hsa-miR-4485-5p, hsa-miR-6890-5p, hsa-miR-188-3p, hsa-miR-1236-5p, hsa-miR-6795-3p, hsa-miR-6818-5p, hsa-miR-4270, hsa-miR-6881-5p, hsa-miR-1224-5p, hsa-miR-6832-5p,
hsa-miR-3665, hsa-miR-211-3p, hsa-miR-4433b-3p, hsa-miR-6838-5p, hsa-miR-200a-3p, hsa-miR-3126-5p, hsa-miR-4480, hsa-miR-4645-3p, hsa-miR-4762-5p, hsa-miR-4738-3p, hsa-miR-708-5p, hsa-miR-4728-3p, hsa-miR-3185, hsa-miR-5093, hsa-miR-2115-3p, hsa-miR-548j-5p, hsa-miR-4735-5p, hsa-miR-6732-5p, hsa-miR-6747-3p, hsa-miR-455-3p, hsa-miR-4261, hsa-miR-3663-3p, hsa-miR-548au-5p, hsa-miR-124-3p, hsa-miR-4703-3p,
hsa-miR-7108-3p, hsa-miR-6842-3p, hsa-miR-5196-5p, hsa-miR-1321, hsa-miR-4640-3p, hsa-miR-943, hsa-miR-135a-5p, hsa-miR-1275, hsa-miR-4498, hsa-miR-6506-5p, hsa-miR-6806-3p, hsa-miR-490-3p, hsa-miR-145-5p, hsa-miR-200c-5p, hsa-miR-3199, hsa-miR-627-5p, hsa-miR-1343-3p, hsa-miR-3123, hsa-miR-6789-5p, hsa-miR-3918, hsa-let-7c-3p, hsa-miR-4651, hsa-miR-3148, hsa-miR-449c-3p, hsa-miR-4801,
hsa-miR-589-5p, hsa-miR-192-5p, hsa-miR-491-5p, hsa-miR-548av-5p, hsa-miR-2392, hsa-miR-4450, hsa-miR-7111-5p, hsa-miR-4781-3p, hsa-miR-4671-3p, hsa-miR-10b-5p, hsa-miR-106a-3p, hsa-miR-4514, hsa-miR-6783-3p, hsa-miR-194-5p, hsa-miR-4482-5p, hsa-miR-4254, hsa-miR-518d-3p, hsa-miR-4522, hsa-miR-6829-3p, hsa-miR-20a-5p, hsa-miR-921, hsa-miR-874-5p, hsa-miR-509-5p, hsa-miR-103a-3p, hsa-miR-2054,
hsa-miR-7150, hsa-miR-1249-5p, hsa-miR-6757-3p, hsa-miR-6763-5p, hsa-miR-6818-3p, hsa-miR-3666, hsa-miR-5687, hsa-miR-224-3p, hsa-miR-371b-5p, hsa-miR-642b-3p, hsa-miR-431-3p, hsa-miR-93-3p, hsa-miR-30d-5p, hsa-miR-1305, hsa-miR-151a-3p, hsa-miR-4426, hsa-miR-106b-3p, hsa-miR-4437, hsa-miR-8067, hsa-miR-548ab, hsa-miR-1910-3p, hsa-miR-4708-5p, hsa-miR-6826-5p, hsa-miR-4524a-3p, hsa-miR-1285-3p,
hsa-miR-340-5p, hsa-miR-1233-5p, hsa-miR-4497, hsa-miR-372-5p, hsa-miR-103a-2-5p, hsa-miR-6821-3p, hsa-miR-1245b-5p, hsa-miR-4784, hsa-miR-6499-3p, hsa-miR-517b-3p, hsa-miR-6730-3p, hsa-miR-542-3p, hsa-miR-608, hsa-miR-5589-5p, hsa-miR-20b-3p, hsa-miR-5194, hsa-miR-3150b-3p, hsa-miR-4803, hsa-miR-342-5p, hsa-miR-1255b-5p, hsa-miR-22-5p, hsa-miR-520h, hsa-miR-4423-5p, hsa-miR-376a-2-5p, hsa-miR-7110-5p,
hsa-miR-3672, hsa-miR-4739, hsa-miR-3120-3p, hsa-miR-577, hsa-miR-4666a-5p, hsa-miR-5002-5p, hsa-miR-4794, hsa-miR-3916, hsa-miR-4700-3p, hsa-miR-548ah-5p, hsa-miR-4325, hsa-miR-3065-3p, hsa-miR-6780a-5p, hsa-miR-219a-1-3p, hsa-miR-4659a-3p, hsa-miR-3681-5p, hsa-miR-3126-3p, hsa-miR-374a-3p, hsa-miR-4679, hsa-miR-7847-3p, hsa-miR-3142, hsa-miR-650, hsa-miR-449b-3p, hsa-miR-7108-5p, hsa-miR-6781-3p,
hsa-miR-4701-5p, hsa-miR-425-3p, hsa-miR-155-3p, hsa-miR-147a, hsa-miR-4799-3p, hsa-miR-6808-5p, hsa-miR-3614-5p, hsa-miR-6726-3p, hsa-miR-4319, hsa-miR-5001-3p, hsa-miR-6726-5p, hsa-miR-4674, hsa-miR-4734, hsa-miR-1183, hsa-miR-548aj-5p, hsa-miR-503-5p, hsa-miR-1252-3p, hsa-miR-5700, hsa-miR-8080, hsa-miR-29b-2-5p, hsa-miR-4428, hsa-miR-302c-3p, hsa-miR-7110-3p, hsa-miR-6515-3p, hsa-miR-4484,
hsa-miR-4525, hsa-miR-6513-5p, hsa-miR-3922-3p, hsa-miR-4536-3p, hsa-miR-6828-5p, hsa-miR-548i, hsa-miR-642a-3p, hsa-miR-1296-3p, hsa-miR-302f, hsa-miR-6822-5p, hsa-miR-300, hsa-miR-3190-3p, hsa-miR-6819-5p, hsa-miR-4307, hsa-miR-4533, hsa-miR-373-5p, hsa-miR-6756-3p, hsa-miR-210-3p, hsa-miR-517c-3p, hsa-miR-215-3p, hsa-miR-519b-3p, hsa-miR-8054, hsa-miR-548ax, hsa-miR-3115, hsa-miR-548au-3p,
hsa-miR-1197, hsa-miR-374c-5p, hsa-miR-545-5p, hsa-miR-4422, hsa-miR-6774-5p, hsa-miR-4643, hsa-miR-32-3p, hsa-miR-297, hsa-miR-6893-5p, hsa-miR-26b-5p, hsa-miR-6824-5p, hsa-miR-4707-3p, hsa-miR-520c-3p, hsa-miR-6866-3p, hsa-miR-518a-5p, hsa-miR-4311, hsa-miR-4537, hsa-miR-4659b-3p, hsa-miR-4421, hsa-miR-30e-3p, hsa-miR-3186-3p, hsa-miR-4772-3p, hsa-miR-6848-3p, hsa-miR-6089, hsa-miR-4647,
hsa-miR-31-3p, hsa-miR-122-5p, hsa-miR-6731-5p, hsa-miR-3927-3p, hsa-miR-1205, hsa-miR-6891-3p, hsa-miR-641, hsa-miR-5088-3p, hsa-miR-9500, hsa-miR-6794-5p, hsa-let-7b-5p, hsa-miR-6873-3p, hsa-miR-1296-5p, hsa-miR-627-3p, hsa-miR-5088-5p, hsa-miR-3180-3p, hsa-miR-7151-3p, hsa-miR-137-3p, hsa-miR-548az-3p, hsa-miR-6729-5p, hsa-miR-150-3p, hsa-miR-876-3p, hsa-miR-487a-3p, hsa-miR-3192-5p, hsa-miR-4474-5p,
hsa-miR-4271, hsa-miR-6812-3p, hsa-miR-616-5p, hsa-miR-27b-5p, hsa-miR-345-3p, hsa-miR-6511a-5p, hsa-miR-6825-5p, hsa-miR-411-5p, hsa-miR-23a-3p, hsa-miR-6090, hsa-miR-4284, hsa-miR-8077, hsa-miR-8087, hsa-miR-8086, hsa-miR-548ag, hsa-miR-8071, hsa-miR-199a-3p, hsa-miR-3926, hsa-miR-4699-3p, hsa-miR-513c-3p, hsa-miR-3671, hsa-miR-5195-3p, hsa-miR-545-3p, hsa-miR-31-5p, hsa-miR-4267,
hsa-miR-3157-5p, hsa-miR-937-5p, hsa-miR-3152-5p, hsa-miR-3658, hsa-miR-5582-3p, hsa-miR-3935, hsa-miR-1470, hsa-miR-2277-3p, hsa-miR-30c-5p, hsa-miR-663a, hsa-miR-6850-3p, hsa-miR-34c-5p, hsa-miR-6733-5p, hsa-miR-1251-3p, hsa-miR-619-5p, hsa-miR-449b-5p, hsa-miR-7703, hsa-miR-6861-5p, hsa-miR-1827, hsa-miR-6132, hsa-miR-365b-5p, hsa-miR-149-3p, hsa-miR-6083, hsa-miR-548aw, hsa-miR-1298-3p,
hsa-miR-5000-3p, hsa-miR-664a-3p, hsa-miR-561-5p, hsa-miR-525-3p, hsa-miR-211-5p, hsa-miR-5680, hsa-miR-1289, hsa-miR-6750-3p, hsa-miR-548c-5p, hsa-miR-517a-3p, hsa-miR-130b-5p, hsa-miR-6816-5p, hsa-miR-130b-3p, hsa-miR-4476, hsa-miR-5588-3p, hsa-miR-155-5p, hsa-miR-6847-5p, hsa-miR-767-3p, hsa-miR-182-5p, hsa-miR-1227-5p, hsa-miR-495-3p, hsa-miR-6836-5p, hsa-miR-6765-3p, hsa-miR-5692b, hsa-miR-6835-5p,
hsa-miR-5787, hsa-miR-4318, hsa-miR-6790-3p, hsa-miR-8485, hsa-miR-4538, hsa-miR-4766-5p, hsa-miR-30c-1-3p, hsa-miR-106a-5p, hsa-miR-4513, hsa-miR-4740-3p, hsa-miR-4534, hsa-miR-18b-3p, hsa-let-7c-5p, hsa-miR-4500, hsa-miR-431-5p, hsa-miR-5586-3p, hsa-miR-593-5p, hsa-miR-4472, hsa-miR-3927-5p, hsa-miR-27b-3p, hsa-miR-199b-5p, hsa-miR-4451, hsa-miR-342-3p, hsa-miR-548a-5p, hsa-miR-548v,
hsa-miR-1253, hsa-miR-6844, hsa-miR-1199-5p, hsa-miR-4502, hsa-miR-612, hsa-miR-1307-3p, hsa-miR-6773-3p, hsa-miR-4706, hsa-miR-5585-3p, hsa-miR-4722-5p, hsa-miR-4478, hsa-miR-663b, hsa-miR-1915-3p, hsa-miR-365a-5p, hsa-miR-1273h-5p, hsa-miR-7845-5p, hsa-miR-593-3p, hsa-miR-6851-5p, hsa-miR-4731-5p, hsa-miR-548u, hsa-miR-10a-3p, hsa-miR-548ad-5p, hsa-miR-214-3p, hsa-miR-1260b, hsa-miR-4797-3p,
hsa-miR-5584-5p, hsa-miR-3714, hsa-miR-4309, hsa-miR-548d-3p, hsa-miR-1285-5p, hsa-miR-30a-3p, hsa-miR-195-5p, hsa-miR-4720-3p, hsa-miR-582-5p, hsa-miR-3925-5p, hsa-miR-4527, hsa-miR-558, hsa-miR-6715a-3p, hsa-miR-20b-5p, hsa-miR-222-3p, hsa-miR-361-5p, hsa-miR-6882-3p, hsa-miR-299-5p, hsa-miR-548x-5p, hsa-miR-5683, hsa-miR-2114-5p, hsa-miR-4657, hsa-miR-296-3p, hsa-miR-542-5p, hsa-miR-4454,
hsa-miR-4724-3p, hsa-miR-2276-5p, hsa-miR-6081, hsa-miR-6507-3p, hsa-miR-6729-3p, hsa-miR-6514-5p, hsa-miR-6805-3p, hsa-miR-21-5p, hsa-miR-6883-3p, hsa-miR-1343-5p, hsa-let-7f-5p, hsa-miR-512-3p, hsa-miR-6854-5p, hsa-miR-4457, hsa-miR-219b-3p, hsa-miR-3127-5p, hsa-miR-100-5p, hsa-miR-1180-3p, hsa-miR-552-5p, hsa-miR-590-3p, hsa-miR-6862-3p, hsa-miR-3150a-5p, hsa-let-7a-2-3p, hsa-miR-198, hsa-miR-450a-1-3p,
hsa-miR-664a-5p, hsa-miR-1257, hsa-miR-6721-5p, hsa-miR-6782-3p, hsa-miR-138-1-3p, hsa-miR-6879-5p, hsa-miR-181b-5p, hsa-miR-26a-5p, hsa-miR-6748-5p, hsa-miR-3684, hsa-miR-6833-5p, hsa-miR-17-5p, hsa-miR-302a-5p, hsa-miR-3689c, hsa-miR-499a-3p, hsa-miR-548s, hsa-miR-3130-5p, hsa-miR-204-5p, hsa-miR-762, hsa-miR-6837-5p, hsa-miR-4670-3p, hsa-miR-6516-5p, hsa-miR-153-5p, hsa-miR-3074-3p, hsa-miR-940,
hsa-miR-4439, hsa-miR-6833-3p, hsa-miR-4770, hsa-miR-515-5p, hsa-miR-4711-5p, hsa-miR-6809-3p, hsa-miR-5010-5p, hsa-miR-301a-3p, hsa-miR-4266, hsa-miR-3145-3p, hsa-miR-1276, hsa-miR-744-5p, hsa-miR-7855-5p, hsa-miR-7155-5p, hsa-miR-3128, hsa-miR-208b-5p, hsa-miR-4756-3p, hsa-miR-4524a-5p, hsa-miR-548f-5p, hsa-miR-1236-3p, hsa-miR-501-5p, hsa-miR-6781-5p, hsa-miR-1226-3p, hsa-miR-548d-5p, hsa-miR-4749-5p,
hsa-miR-23b-5p, hsa-miR-548ap-5p, hsa-miR-4752, hsa-miR-6870-5p, hsa-miR-216a-3p, hsa-miR-3121-5p, hsa-miR-23a-5p, hsa-miR-4697-5p, hsa-miR-196b-5p, hsa-miR-5581-3p, hsa-miR-33a-3p, hsa-miR-6739-3p, hsa-miR-6742-3p, hsa-miR-6077, hsa-miR-4731-3p, hsa-miR-7156-5p, hsa-miR-6754-3p, hsa-miR-5009-5p, hsa-miR-95-3p, hsa-miR-6856-3p, hsa-miR-5690, hsa-miR-221-5p, hsa-miR-1301-3p, hsa-miR-1306-5p, hsa-miR-4310,
hsa-miR-454-5p, hsa-miR-4712-5p, hsa-miR-4710, hsa-miR-3139, hsa-miR-4638-5p, hsa-miR-631, hsa-miR-4483, hsa-miR-4649-5p, hsa-miR-550b-3p, hsa-miR-942-5p, hsa-miR-4257, hsa-miR-329-3p, hsa-miR-1245b-3p, hsa-miR-338-3p, hsa-miR-6875-5p, hsa-miR-4646-5p, hsa-miR-3651, hsa-miR-604, hsa-miR-6873-5p, hsa-miR-4741, hsa-miR-30a-5p, hsa-miR-3130-3p, hsa-miR-4264, hsa-miR-323a-5p, hsa-miR-3158-5p,
hsa-miR-4491, hsa-miR-5703, hsa-miR-6752-5p, hsa-miR-302d-5p, hsa-miR-4276, hsa-miR-7106-3p, hsa-miR-559, hsa-miR-6088, hsa-miR-7843-5p, hsa-miR-302d-3p, hsa-miR-3681-3p, hsa-miR-202-3p, hsa-miR-4477b, hsa-miR-4757-5p, hsa-miR-1203, hsa-miR-3177-5p, hsa-miR-504-3p, hsa-miR-5004-5p, hsa-miR-328-3p, hsa-miR-148b-3p, hsa-miR-548aq-5p, hsa-miR-206, hsa-miR-6127, hsa-miR-744-3p, hsa-miR-4274,
hsa-miR-4724-5p, hsa-miR-548n, hsa-miR-6785-5p, hsa-miR-4723-5p, hsa-miR-6751-5p, hsa-miR-499b-3p, hsa-miR-451b, hsa-miR-4701-3p, hsa-miR-4763-5p, hsa-miR-4425, hsa-miR-4259, hsa-miR-1976, hsa-miR-520d-3p, hsa-miR-421, hsa-miR-6503-5p, hsa-miR-20a-3p, hsa-miR-320d, hsa-miR-4433b-5p, hsa-miR-524-5p, hsa-miR-513a-3p, hsa-miR-4536-5p, hsa-miR-3915, hsa-miR-143-3p, hsa-miR-6500-3p, hsa-miR-485-3p,
hsa-miR-4662a-5p, hsa-miR-548l, hsa-miR-6887-3p, hsa-miR-24-3p, hsa-miR-330-3p, hsa-miR-6803-5p, hsa-miR-6722-3p, hsa-miR-6853-3p, hsa-miR-7-5p, hsa-miR-548w, hsa-miR-6794-3p, hsa-miR-4753-3p, hsa-miR-6893-3p, hsa-miR-3910, hsa-miR-5009-3p, hsa-let-7e-3p, hsa-miR-1185-5p, hsa-miR-152-3p, hsa-miR-4645-5p, hsa-miR-520f-3p, hsa-miR-7515, hsa-miR-548am-5p, hsa-miR-3191-5p, hsa-miR-5698, hsa-miR-2681-5p,
hsa-miR-3664-5p, hsa-miR-548c-3p, hsa-miR-4504, hsa-miR-1587, hsa-miR-486-3p, hsa-miR-122b-5p, hsa-miR-19b-3p, hsa-miR-6072, hsa-miR-4804-5p, hsa-miR-3158-3p, hsa-miR-199b-3p, hsa-miR-4691-3p, hsa-miR-8062, hsa-miR-548ba, hsa-let-7i-5p, hsa-miR-539-3p, hsa-miR-497-3p, hsa-miR-6076, hsa-miR-1238-3p, hsa-miR-5693, hsa-miR-487b-3p, hsa-miR-1266-3p, hsa-miR-6871-5p, hsa-let-7a-5p, hsa-miR-6787-5p,
hsa-miR-3150b-5p, hsa-miR-16-5p, hsa-miR-1247-3p, hsa-miR-4747-5p, hsa-miR-212-3p, hsa-miR-5001-5p, hsa-miR-660-5p, hsa-miR-4292, hsa-miR-544b, hsa-miR-6788-5p, hsa-miR-4324, hsa-miR-7843-3p, hsa-miR-216b-5p, hsa-miR-519d-5p, hsa-miR-4320, hsa-miR-607, hsa-miR-618, hsa-miR-372-3p, hsa-miR-4286, hsa-miR-6511b-3p, hsa-miR-3117-5p, hsa-miR-4650-3p, hsa-miR-520e-3p, hsa-miR-6848-5p, hsa-miR-374a-5p,
hsa-miR-197-3p, hsa-miR-938, hsa-miR-4797-5p, hsa-miR-7704, hsa-miR-4278, hsa-miR-648, hsa-miR-132-3p, hsa-miR-6855-5p, hsa-miR-455-5p, hsa-miR-5706, hsa-miR-4728-5p, hsa-miR-711, hsa-miR-4673, hsa-miR-125a-3p, hsa-miR-1250-5p, hsa-miR-5590-3p, hsa-miR-6840-3p, hsa-miR-6835-3p, hsa-miR-140-3p, hsa-miR-181d-5p, hsa-miR-4432, hsa-miR-2682-3p, hsa-miR-3135b, hsa-miR-6134, hsa-miR-3529-3p,
hsa-miR-383-3p, hsa-miR-6762-5p, hsa-miR-8068, hsa-miR-6744-3p, hsa-miR-6876-5p, hsa-miR-6751-3p, hsa-miR-1182, hsa-miR-4698, hsa-miR-4764-5p, hsa-miR-4473, hsa-miR-3620-5p, hsa-miR-3662, hsa-miR-1267, hsa-miR-3661, hsa-miR-556-3p, hsa-miR-6846-5p, hsa-miR-3160-3p, hsa-miR-4495, hsa-miR-4458, hsa-miR-3688-3p, hsa-miR-6742-5p, hsa-miR-4664-5p, hsa-miR-6756-5p, hsa-miR-518f-3p, hsa-miR-325,
hsa-miR-4687-5p, hsa-miR-3663-5p, hsa-miR-3616-3p, hsa-miR-6777-3p, hsa-miR-3689b-3p, hsa-miR-4475, hsa-miR-6086, hsa-miR-133a-3p, hsa-miR-3690, hsa-miR-1293, hsa-miR-6832-3p, hsa-miR-6749-3p, hsa-miR-374b-5p, hsa-miR-3196, hsa-let-7e-5p, hsa-miR-8079, hsa-miR-5006-5p, hsa-miR-769-5p, hsa-miR-203a-3p, hsa-miR-92a-2-5p, hsa-miR-1304-3p, hsa-miR-7851-3p, hsa-miR-888-5p, hsa-miR-6839-5p, hsa-miR-520a-3p,
hsa-miR-3660, hsa-miR-6736-3p, hsa-miR-2116-5p, hsa-miR-6860, hsa-miR-4323, hsa-miR-4726-3p, hsa-miR-221-3p, hsa-miR-7702, hsa-miR-33a-5p, hsa-miR-6826-3p, hsa-miR-766-5p, hsa-miR-7107-3p, hsa-miR-4510, hsa-miR-550a-3p, hsa-miR-3622a-3p, hsa-miR-519e-5p, hsa-miR-4732-5p, hsa-miR-6798-5p, hsa-miR-202-5p, hsa-miR-6889-3p, hsa-miR-6779-3p, hsa-miR-6875-3p, hsa-miR-99b-5p, hsa-miR-4650-5p, hsa-miR-4434,
hsa-miR-668-3p, hsa-miR-185-5p, hsa-miR-6856-5p, hsa-miR-4753-5p, hsa-miR-670-3p, hsa-miR-3122, hsa-miR-6886-5p, hsa-miR-1227-3p, hsa-miR-3190-5p, hsa-miR-6130, hsa-miR-375-3p, hsa-miR-766-3p, hsa-miR-148a-3p, hsa-miR-1237-5p, hsa-miR-218-5p, hsa-miR-183-5p, hsa-miR-4262, hsa-miR-4677-3p, hsa-miR-3685, hsa-miR-4659a-5p, hsa-miR-3173-3p, hsa-miR-4505, hsa-miR-580-5p, hsa-miR-339-5p, hsa-miR-7854-3p,
hsa-miR-223-3p, hsa-miR-3163, hsa-miR-1228-3p, hsa-miR-576-3p, hsa-miR-6501-5p, hsa-miR-6745, hsa-miR-6831-5p, hsa-miR-9-3p, hsa-miR-6771-3p, hsa-miR-4656, hsa-miR-514a-5p, hsa-miR-1184, hsa-miR-363-3p, hsa-miR-6842-5p, hsa-miR-3187-3p, hsa-miR-5196-3p, hsa-miR-3175, hsa-miR-5189-5p, hsa-miR-6080, hsa-miR-367-5p, hsa-miR-4303, hsa-miR-4638-3p, hsa-miR-4429, hsa-miR-548ae-5p, hsa-miR-6508-5p,
hsa-miR-7152-5p, hsa-miR-3664-3p, hsa-miR-6069, hsa-miR-548e-3p, hsa-miR-3650, hsa-miR-7154-3p, hsa-miR-452-3p, hsa-miR-6770-5p, hsa-miR-3925-3p, hsa-miR-3127-3p, hsa-miR-6894-3p, hsa-miR-190a-3p, hsa-miR-3188, hsa-miR-649, hsa-miR-5011-5p, hsa-miR-642b-5p, hsa-miR-4715-5p, hsa-miR-1258, hsa-miR-3161, hsa-miR-3136-5p, hsa-miR-8055, hsa-miR-3180, hsa-miR-1278, hsa-miR-4760-3p, hsa-miR-548ao-5p,
hsa-miR-374b-3p, hsa-miR-361-3p, hsa-miR-3606-3p, hsa-miR-6738-5p, hsa-miR-1281, hsa-miR-6849-3p, hsa-miR-6754-5p, hsa-miR-382-5p, hsa-miR-6845-3p, hsa-miR-6776-5p, hsa-miR-4716-3p, hsa-miR-146b-5p, hsa-miR-8052, hsa-miR-373-3p, hsa-miR-3194-3p, hsa-miR-6719-3p, hsa-miR-6892-3p, hsa-miR-802, hsa-miR-4678, hsa-miR-6750-5p, hsa-miR-619-3p, hsa-miR-7-2-3p, hsa-miR-5681a, hsa-miR-8081, hsa-miR-3116,
hsa-miR-3118, hsa-miR-6131, hsa-miR-6764-5p, hsa-miR-4436b-3p, hsa-miR-4793-5p, hsa-miR-5695, hsa-miR-4298, hsa-miR-6758-5p, hsa-miR-6812-5p, hsa-miR-6747-5p, hsa-miR-4690-5p, hsa-miR-3680-5p, hsa-miR-204-3p, hsa-miR-4720-5p, hsa-miR-5047, hsa-miR-330-5p, hsa-miR-4465, hsa-miR-101-3p, hsa-miR-3657, hsa-miR-331-5p, hsa-miR-6733-3p, hsa-miR-128-2-5p, hsa-miR-665, hsa-miR-885-3p, hsa-miR-3176,
hsa-miR-567, hsa-miR-3150a-3p, hsa-miR-4778-3p, hsa-miR-4516, hsa-miR-4763-3p, hsa-miR-516b-5p, hsa-miR-1262, hsa-miR-770-5p, hsa-miR-532-3p, hsa-miR-4632-5p, hsa-miR-6772-3p, hsa-miR-4433a-3p, hsa-miR-18a-3p, hsa-miR-548ak, hsa-miR-532-5p, hsa-miR-6817-5p, hsa-miR-1237-3p, hsa-miR-579-3p, hsa-miR-6868-3p, hsa-miR-527, hsa-miR-7113-3p, hsa-miR-759, hsa-miR-205-3p, hsa-miR-3622b-3p, hsa-miR-6791-3p,
hsa-miR-379-5p, hsa-miR-6727-3p, hsa-miR-6129, hsa-miR-34a-3p, hsa-miR-651-3p, hsa-miR-646, hsa-miR-944, hsa-miR-29a-3p, hsa-miR-596, hsa-miR-6766-5p, hsa-miR-4671-5p, hsa-miR-4256, hsa-miR-551b-5p, hsa-miR-125a-5p, hsa-miR-30b-5p, hsa-miR-4715-3p, hsa-miR-570-3p, hsa-miR-195-3p, hsa-miR-539-5p, hsa-miR-1468-3p, hsa-miR-130a-3p, hsa-miR-193a-5p, hsa-miR-4789-3p, hsa-miR-7159-3p, hsa-miR-5591-3p,
hsa-miR-4717-3p, hsa-miR-3675-3p, hsa-miR-7162-3p, hsa-miR-8085, hsa-miR-1207-5p, hsa-miR-3973, hsa-miR-7856-5p, hsa-miR-6780a-3p, hsa-miR-605-3p, hsa-miR-5585-5p, hsa-miR-3132, hsa-miR-654-3p, hsa-miR-519d-3p, hsa-miR-4768-3p, hsa-miR-888-3p, hsa-miR-6795-5p, hsa-miR-6843-3p, hsa-miR-6820-3p, hsa-miR-4795-5p, hsa-miR-16-1-3p, hsa-miR-7153-3p, hsa-miR-9-5p, hsa-miR-4424, hsa-miR-6849-5p, hsa-miR-4775,
hsa-miR-98-5p, hsa-miR-424-5p, hsa-miR-6769a-5p, hsa-miR-3654, hsa-miR-188-5p, hsa-miR-1908-5p, hsa-miR-599, hsa-miR-4263, hsa-miR-670-5p, hsa-miR-548as-5p, hsa-miR-499a-5p, hsa-miR-425-5p, hsa-miR-623, hsa-miR-4469, hsa-miR-409-3p, hsa-miR-1244, hsa-miR-149-5p, hsa-miR-548g-5p, hsa-miR-520f-5p, hsa-miR-518c-3p, hsa-miR-4652-3p, hsa-miR-16-2-3p, hsa-miR-508-5p, hsa-miR-324-5p, hsa-miR-3140-3p,
hsa-miR-4677-5p, hsa-miR-5584-3p, hsa-miR-483-5p, hsa-miR-548m, hsa-miR-214-5p, hsa-miR-3652, hsa-miR-514b-5p, hsa-miR-196a-5p, hsa-miR-6888-3p, hsa-miR-302b-3p, hsa-miR-4481, hsa-miR-652-3p, hsa-miR-1302, hsa-miR-4697-3p, hsa-miR-6739-5p, hsa-miR-3124-3p, hsa-miR-21-3p, hsa-miR-4524b-3p, hsa-miR-363-5p, hsa-miR-548bb-5p, hsa-miR-561-3p, hsa-miR-526b-3p, hsa-miR-519a-3p, hsa-miR-3940-5p, hsa-miR-6894-5p,
hsa-miR-1913, hsa-miR-6870-3p, hsa-miR-3159, hsa-miR-2355-5p, hsa-miR-4486, hsa-miR-224-5p, hsa-miR-6891-5p, hsa-miR-30b-3p, hsa-miR-423-5p, hsa-miR-4448, hsa-miR-509-3-5p, hsa-miR-365a-3p, hsa-miR-139-3p, hsa-miR-6079, hsa-miR-6516-3p, hsa-miR-3678-3p, hsa-miR-377-5p, hsa-miR-3153, hsa-miR-615-3p, hsa-miR-518a-3p, hsa-miR-662, hsa-miR-548ar-5p, hsa-miR-500a-3p, hsa-miR-6783-5p, hsa-miR-4642,
hsa-miR-129-1-3p, hsa-miR-580-3p, hsa-miR-6797-3p, hsa-miR-4453, hsa-miR-519c-3p, hsa-miR-6801-5p, hsa-miR-340-3p, hsa-miR-487a-5p, hsa-miR-4769-3p, hsa-miR-6511b-5p, hsa-miR-5580-5p, hsa-miR-1292-3p, hsa-miR-1283, hsa-miR-510-5p, hsa-miR-6735-5p, hsa-miR-4733-3p, hsa-miR-548t-5p, hsa-miR-4692, hsa-miR-6878-5p, hsa-miR-28-5p, hsa-miR-6782-5p, hsa-miR-6780b-5p, hsa-miR-8082, hsa-miR-5591-5p, hsa-miR-520g-3p,
hsa-miR-500b-3p, hsa-miR-603, hsa-miR-4328, hsa-miR-33b-5p, hsa-miR-6070, hsa-miR-3613-3p, hsa-miR-4779, hsa-miR-620, hsa-miR-6741-3p, hsa-miR-1286, hsa-miR-3065-5p, hsa-miR-7161-5p, hsa-miR-302b-5p, hsa-miR-6800-5p, hsa-miR-3646, hsa-miR-524-3p, hsa-miR-4695-5p, hsa-miR-5197-5p, hsa-miR-7106-5p, hsa-miR-370-3p, hsa-miR-644a, hsa-miR-676-5p, hsa-miR-7112-3p, hsa-miR-4665-5p, hsa-miR-576-5p,
hsa-miR-4714-5p, hsa-miR-4277, hsa-miR-142-5p, hsa-miR-200c-3p, hsa-miR-3674, hsa-miR-92a-3p, hsa-miR-3149, hsa-miR-4664-3p, hsa-miR-136-5p, hsa-miR-6753-5p, hsa-miR-487b-5p, hsa-miR-4281, hsa-miR-3934-5p, hsa-miR-6736-5p, hsa-miR-1909-3p, hsa-miR-6811-5p, hsa-miR-5010-3p, hsa-miR-6855-3p, hsa-miR-598-3p, hsa-miR-512-5p, hsa-miR-3179, hsa-miR-629-3p, hsa-miR-4435, hsa-miR-6779-5p, hsa-miR-6789-3p,
hsa-miR-4773, hsa-miR-518b, hsa-miR-4295, hsa-miR-466, hsa-miR-6872-3p, hsa-miR-548p, hsa-miR-4730, hsa-miR-6817-3p, hsa-miR-5006-3p, hsa-miR-7109-3p, hsa-miR-3617-3p, hsa-miR-4659b-5p, hsa-miR-186-3p, hsa-miR-15b-5p, hsa-miR-4725-3p, hsa-miR-3125, hsa-miR-548ai, hsa-miR-335-5p, hsa-miR-1-3p, hsa-miR-6807-5p, hsa-miR-7159-5p, hsa-miR-133b, hsa-miR-7114-5p, hsa-miR-4438, hsa-miR-548ac,
hsa-miR-4793-3p, hsa-miR-6852-5p, hsa-miR-7977, hsa-miR-939-3p, hsa-miR-128-3p, hsa-miR-338-5p, hsa-miR-6513-3p, hsa-miR-4685-5p, hsa-miR-877-5p, hsa-miR-454-3p, hsa-miR-6769b-3p, hsa-miR-381-3p, hsa-miR-548b-5p, hsa-miR-3198, hsa-miR-4302, hsa-miR-6769b-5p, hsa-miR-6811-3p, hsa-miR-6881-3p, hsa-miR-3170, hsa-miR-505-3p, hsa-miR-939-5p, hsa-miR-3612, hsa-miR-106b-5p, hsa-miR-22-3p, hsa-miR-4294,
hsa-miR-588, hsa-miR-4436a, hsa-miR-6864-3p, hsa-miR-1324, hsa-miR-505-5p, hsa-miR-25-3p, hsa-miR-6859-5p, hsa-miR-4732-3p, hsa-miR-4496, hsa-miR-6732-3p, hsa-miR-134-3p, hsa-miR-4529-5p, hsa-miR-139-5p, hsa-miR-4282, hsa-miR-1972, hsa-miR-887-5p, hsa-miR-6866-5p, hsa-miR-513a-5p, hsa-miR-10a-5p, hsa-miR-3140-5p, hsa-miR-606, hsa-miR-3119, hsa-miR-3202, hsa-miR-651-5p, hsa-miR-4301,
hsa-miR-4455, hsa-miR-4321, hsa-miR-4526, hsa-miR-4662a-3p, hsa-miR-5590-5p, hsa-miR-4447, hsa-miR-3529-5p, hsa-miR-19a-3p, hsa-miR-484, hsa-miR-4709-3p, hsa-miR-3162-3p, hsa-miR-497-5p, hsa-miR-196a-3p, hsa-miR-4531, hsa-miR-6716-5p, hsa-miR-2113
